Organism: Macaca mulatta
Source: Gene Ontology annotations
Aspect: biological process
Evidence codes: IBA biological aspect of ancestor; IEA electronic annotation; ISS sequence or structural similarity

Genes annotated directly (4):
- OMA1 (OMA1 zinc metallopeptidase): involved in, ISS
- RHPN2 (rhophilin Rho GTPase binding protein 2): involved in, IBA
- ARHGAP28 (Rho GTPase activating protein 28): involved in, IBA
- RHPN1 (rhophilin Rho GTPase binding protein 1): involved in, IBA

Genes annotated directly: involved in, IEA (16):
ARAP1, ARHGAP6, ARHGEF18, CGNL1, CLASP1, CLASP2, DLC1, F11R, INPP5K, MYOC, PAK2, PFN1, PHLDB2, PIK3R1, WAS, WASF2

GO term: negative regulation of stress fiber assembly
Any process that stops, prevents, or reduces the frequency, rate or extent of the assembly a stress fiber, a bundle of microfilaments and other proteins found in fibroblasts.
Identifier: GO:0051497
Synonyms: down-regulation of stress fiber formation
Parent terms: is a negative regulation of actin filament bundle assembly; is a regulation of stress fiber assembly
Regulates: negatively regulates stress fiber assembly
